nucleoside triphosphate diphosphatase activity
Xenopus laevis, Gene Ontology annotations

Catalysis of the reaction: a nucleoside triphosphate + H2O = a nucleotide + H+ + diphosphate.

Identifier: GO:0047429
Synonyms: nucleoside-triphosphate diphosphatase activity; nucleoside-triphosphate diphosphohydrolase activity; nucleoside-triphosphate pyrophosphatase activity
Parent terms: is a pyrophosphatase activity
Child terms with annotated genes: dUTP diphosphatase activity (2); 8-oxo-7,8-dihydroguanosine triphosphate pyrophosphatase activity (1); dATP diphosphatase activity (1); dITP diphosphatase activity (3); ITP diphosphatase activity (2); XTP diphosphatase activity (2); dCTP diphosphatase activity (1)
Aspect: molecular function
Evidence codes: IEA electronic annotation; ISS sequence or structural similarity

Genes annotated directly (1):
- dhx9.L (DEAH-box helicase 9 L homeolog): enables, ISS

Genes annotated directly: enables, IEA (5):
- asmtl.L (acetylserotonin O-methyltransferase like L homeolog)
- dctpp1.L (dCTP pyrophosphatase 1 L homeolog)
- enpp3.L (ectonucleotide pyrophosphatase/phosphodiesterase 3 L homeolog)
- itpa.L (inosine triphosphatase L homeolog)
- itpa.S (inosine triphosphatase S homeolog)

Further genes annotated to more specific terms (4):
- nudt16.L (nudix hydrolase 16 L homeolog)
- dut.L (deoxyuridine triphosphatase L homeolog)
- nudt1.S (nudix hydrolase 1 S homeolog)
- dut.S (deoxyuridine triphosphatase S homeolog)
